Organism: Homo sapiens
Source: Harmonizome dataset GO Biological Process Annotations 2025
Set type: biological process
Association: gene-biological process associations from curated gene annotations
Measurement: association by literature curation

Genes (11):
PICK1, SLC18A1, SLC18A2, SLC22A1, SLC22A2, SLC22A3, SLC29A3, SLC29A4, SLC6A2, SLC6A3, SLC6A4

Set: monoamine transport
The directed movement of monoamines, organic compounds that contain one amino group that is connected to an aromatic ring by an ethylene group (-CH2-CH2-), into, out of or within a cell, or between cells, by means of some agent such as a transporter or pore. (Gene Ontology, GO_0015844)
Link: http://amigo.geneontology.org/amigo/term/GO:0015844
